Regulator (lncRNA or gene): EWSR1 (EWS RNA binding protein 1)
Species: Homo sapiens
Database: LncTarD

Positively regulated targets (2):
- SOX2 (SRY-box transcription factor 2): Osteosarcoma, ceRNA(miR-199a-5p), cell proliferation(+);apoptosis process(-); PMID 32236759
- EWSAT1 (Ewing sarcoma associated transcript 1): Peripheral primitive neuroectodermal tumor, tumorigenesis(+); PMID 25401475
